Phenotype: abnormal third pharyngeal arch artery morphology
Species: Mus musculus
Database: Mouse Genome Informatics, Mammalian Phenotype annotations of single-gene genotypes
Description: any structural anomaly of the vessels formed within the third pair of branchial arches in embryogenesis
Identifier: MP:0006356
Synonyms: abnormal carotid arch morphology; abnormal third aortic arch; abnormal third branchial arch artery morphology; abnormal third PAA
Parent terms: is a abnormal pharyngeal arch artery morphology; is a abnormal third pharyngeal arch morphology
Child terms with annotated genes: absent third pharyngeal arch artery (4); third pharyngeal arch artery hypoplasia (2); dilated third pharyngeal arch artery (1)

Genes whose perturbation gives this phenotype (8):
- Aldh1a2 (aldehyde dehydrogenase family 1, subfamily A2): Aldh1a2<tm1Dll>/Aldh1a2<tm1Ipc> PMID:12563036
- Ccm2 (cerebral cavernous malformation 2): Ccm2<Gt(RRG051)Byg>/Ccm2<Gt(RRG051)Byg> PMID:19151728
- Ece1 (endothelin converting enzyme 1): Ece1<tm1Reh>/Ece1<tm1Reh> PMID:9649553
- Ednra (endothelin receptor type A): Ednra<tm1Ywa>/Ednra<tm1Ywa> PMID:9649553
- Foxc2 (forkhead box C2): Foxc2<tm1Miu>/Foxc2<tm1Miu> PMID:9409679
- Nrp1 (neuropilin 1): Nrp1<tm1Hfu>/Nrp1<tm1Hfu> PMID:10518505
- Pax9 (paired box 9): Pax9<tm1Rbal>/Pax9<tm1Rbal> PMID:34615475
- Vegfa (vascular endothelial growth factor A): Vegfa<tm1Pec>/Vegfa<tm1Pec> PMID:12539040; Vegfa<tm4Pec>/Vegfa<tm4Pec> PMID:12539040

Further genes annotated to more specific terms (5):
Fgf8, Mrtfb, Rdh10, Ripply3, Tbx1
